Organism: Homo sapiens
Source: HGNC gene groups

Members (39):
NDST3, HS3ST3B1, CHST13, HS2ST1, GAL3ST4, TPST1, GAL3ST3, CHST5, TPST2, HS3ST3A1, CHST6, UST, CHST8, HS3ST6, HS3ST4, CHST1, GAL3ST1, NDST1, CHST12, CHST10, CHST9, CHST14, CHST2, NDST4, CHST11,
CHST15, CHST7, CHST3, HS6ST2, HS3ST1, HS6ST1, WSCD2, GAL3ST2, NDST2, HS3ST2, HS6ST3, HS3ST5, CHST4, WSCD1

Gene group: Sulfotransferases, membrane bound
Sulfotransferases EC 2.8.2. are transferase enzymes that catalyze the transfer of a sulfo group (not a sulfate group) from a donor molecule to an acceptor alcohol or amine. The most common sulfo group donor is 3'-phosphoadenosine-5'-phosphosulfate (PAPS). In the case of alcohol as acceptor, the product is a sulfate (R-OSO3-), whereas an amine leads to a sulfo-amine (R-NH-SO3-). Both reactive groups for a sulfonation via sulfotransferases may be part of a protein, lipid, carbohydrate or steroid.
Identifier: HGNC group 763
Parent terms: subgroup of Sulfotransferases
